Organism: Homo sapiens
Source: Human Phenotype Ontology gene annotations

Genes with this phenotype in their diseases (129):
- AARS1 (alanyl-tRNA synthetase 1): Trichothiodystrophy (ORPHA:33364, occasional)
- ADGRV1 (adhesion G protein-coupled receptor V1): Genetic epilepsy with febrile seizure plus (ORPHA:36387, very frequent)
- ADRA2B (adrenoceptor alpha 2B): Familial adult myoclonic epilepsy (ORPHA:86814, frequent)
- AIFM1 (apoptosis inducing factor mitochondria associated 1): severe X-linked mitochondrial encephalomyopathy (OMIM:300816, 1/2)
- ALDH4A1 (aldehyde dehydrogenase 4 family member A1): Hyperprolinemia type 2 (ORPHA:79101, frequent)
- ANO10 (anoctamin 10): Adult-onset autosomal recessive cerebellar ataxia (ORPHA:284289, frequent)
- APC2 (APC regulator of Wnt signaling pathway 2): cortical dysplasia, complex, with other brain malformations 10 (OMIM:618677, 7/8)
- APOE (apolipoprotein E): Alzheimer disease 4 (OMIM:606889, 1/3)
- ASAH1 (N-acylsphingosine amidohydrolase 1): spinal muscular atrophy-progressive myoclonic epilepsy syndrome (OMIM:159950)
- ATP1A1 (ATPase Na+/K+ transporting subunit alpha 1): hypomagnesemia, seizures, and impaired intellectual development 2 (OMIM:618314, 3/3); Primary hypomagnesemia-refractory seizures-intellectual disability syndrome (ORPHA:564178, frequent)
- ATXN10 (ataxin 10): Spinocerebellar ataxia type 10 (ORPHA:98761, frequent)
- AVPR2 (arginine vasopressin receptor 2): nephrogenic syndrome of inappropriate antidiuresis (OMIM:300539, 1/2)
- BCKDK (branched chain keto acid dehydrogenase kinase): branched-chain keto acid dehydrogenase kinase deficiency (OMIM:614923, 9/21)
- C1GALT1C1 (C1GALT1 specific chaperone 1): hemolytic uremic syndrome, atypical, 8, with rhizomelic short stature (OMIM:301110, 1/2)
- CACNB4 (calcium voltage-gated channel auxiliary subunit beta 4): Juvenile myoclonic epilepsy (ORPHA:307, very frequent)
- CARS1 (cysteinyl-tRNA synthetase 1): Trichothiodystrophy (ORPHA:33364, occasional)
- CDKL5 (cyclin dependent kinase like 5): developmental and epileptic encephalopathy, 2 (OMIM:300672, 3/5)
- CEP85L (centrosomal protein 85L): lissencephaly 10 (OMIM:618873, 2/12)
- CILK1 (ciliogenesis associated kinase 1): Juvenile myoclonic epilepsy (ORPHA:307, very frequent)
- CLCN2 (chloride voltage-gated channel 2): Juvenile myoclonic epilepsy (ORPHA:307, very frequent)
- CLPB (ClpB family mitochondrial disaggregase): 3-methylglutaconic aciduria type 7a (OMIM:619835, 1/6)
- CNTN2 (contactin 2): Familial adult myoclonic epilepsy (ORPHA:86814, frequent)
- CNTNAP2 (contactin associated protein 2): cortical dysplasia-focal epilepsy syndrome (OMIM:610042)
- COL4A2 (collagen type IV alpha 2 chain): autosomal recessive brain small vessel disease 2B (OMIM:621414, 1/1)
- CPA6 (carboxypeptidase A6): Genetic epilepsy with febrile seizure plus (ORPHA:36387, very frequent)
- CPLX1 (complexin 1): developmental and epileptic encephalopathy, 63 (OMIM:617976, 2/3)
- CRELD1 (CRELD disulfide isomerase 1): Jeffries-Lakhani neurodevelopmental syndrome (OMIM:620771, 3/3)
- CST3 (cystatin C): autosomal dominant adult-onset leukodystrophy without amyloid angiopathy (OMIM:621214, 2/5)
- CTNND2 (catenin delta 2): Familial adult myoclonic epilepsy (ORPHA:86814, frequent)
- DBR1 (debranching RNA lariats 1): Trichothiodystrophy (ORPHA:33364, occasional)
- DCX (doublecortin): Lissencephaly type 1 due to doublecortin gene mutation (ORPHA:2148, frequent)
- DDX59 (DEAD-box helicase 59): orofaciodigital syndrome V (OMIM:174300, 1/1)
- DOHH (deoxyhypusine hydroxylase): neurodevelopmental disorder with microcephaly, cerebral atrophy, and visual impairment (OMIM:620066, 2/5)
- EFHC1 (EF-hand domain containing 1): Juvenile myoclonic epilepsy (ORPHA:307, very frequent); Juvenile absence epilepsy (ORPHA:1941, very frequent)
- EHMT1 (euchromatic histone lysine methyltransferase 1): Kleefstra syndrome 1 (OMIM:610253, 3/3)
- ELFN1 (extracellular leucine rich repeat and fibronectin type III domain containing 1): Dursun-Ozgul neurodevelopmental syndrome (OMIM:621344, 1/4)
- EPG5 (ectopic P-granules 5 autophagy tethering factor): neurodevelopmental disorder with parkinsonism or other movement abnormalities (OMIM:621506, 1/1)
- ERCC2 (ERCC excision repair 2, TFIIH core complex helicase subunit): Trichothiodystrophy (ORPHA:33364, occasional)
- ERCC3 (ERCC excision repair 3, TFIIH core complex helicase subunit): Trichothiodystrophy (ORPHA:33364, occasional)
- EXTL3 (exostosin like glycosyltransferase 3): Skeletal dysplasia-T-cell immunodeficiency-developmental delay syndrome (ORPHA:508533, occasional); immunoskeletal dysplasia with neurodevelopmental abnormalities (OMIM:617425, 1/3)
- FGF13 (fibroblast growth factor 13): Genetic epilepsy with febrile seizure plus (ORPHA:36387, very frequent)
- FGFR3 (fibroblast growth factor receptor 3): Severe achondroplasia-developmental delay-acanthosis nigricans syndrome (ORPHA:85165, very frequent)
- FRYL (FRY like transcription coactivator): Pan-Chung-Bellen syndrome (OMIM:621049, 1/2)
- FTL (ferritin light chain): L-ferritin deficiency (OMIM:615604, 1/2)
- GABRA1 (gamma-aminobutyric acid type A receptor subunit alpha1): Juvenile myoclonic epilepsy (ORPHA:307, very frequent)
- GABRD (gamma-aminobutyric acid type A receptor subunit delta): Juvenile myoclonic epilepsy (ORPHA:307, very frequent); Genetic epilepsy with febrile seizure plus (ORPHA:36387, very frequent)
- GABRG2 (gamma-aminobutyric acid type A receptor subunit gamma2): Genetic epilepsy with febrile seizure plus (ORPHA:36387, very frequent)
- GLUD1 (glutamate dehydrogenase 1): Hyperinsulinism-hyperammonemia syndrome (ORPHA:35878, frequent)
- GLUL (glutamate-ammonia ligase): developmental and epileptic encephalopathy 116 (OMIM:620806, 1/1)
- GOSR2 (golgi SNAP receptor complex member 2): muscular dystrophy, congenital, with or without seizures (OMIM:620166, 1/2)
- GPHN (gephyrin): sulfite oxidase deficiency due to molybdenum cofactor deficiency type C (OMIM:615501, 1/1)
- GRIN1 (glutamate ionotropic receptor NMDA type subunit 1): Bilateral generalized polymicrogyria (ORPHA:208447, frequent)
- GRIN2D (glutamate ionotropic receptor NMDA type subunit 2D): developmental and epileptic encephalopathy, 46 (OMIM:617162, 1/2)
- GTF2E2 (general transcription factor IIE subunit 2): Trichothiodystrophy (ORPHA:33364, occasional)
- GTF2H5 (general transcription factor IIH subunit 5): Trichothiodystrophy (ORPHA:33364, occasional)
- GTPBP2 (GTP binding protein 2): Jaberi-Elahi syndrome (OMIM:617988, 2/2)
- GUCY1A1 (guanylate cyclase 1 soluble subunit alpha 1): Moyamoya disease with early-onset achalasia (OMIM:615750, 1/9)
- HCN1 (hyperpolarization activated cyclic nucleotide gated potassium channel 1): Genetic epilepsy with febrile seizure plus (ORPHA:36387, very frequent)
- HECW2 (HECT, C2 and WW domain containing E3 ubiquitin protein ligase 2): neurodevelopmental disorder with hypotonia, seizures, and absent language (OMIM:617268, 1/1)
- IER3IP1 (immediate early response 3 interacting protein 1): microcephaly, epilepsy, and diabetes syndrome 1 (OMIM:614231, 1/2)
- JRK (Jrk helix-turn-helix protein): Juvenile myoclonic epilepsy (ORPHA:307, very frequent)
- KCNJ10 (potassium inwardly rectifying channel subfamily J member 10): EAST syndrome (ORPHA:199343, very frequent)
- KCNMA1 (potassium calcium-activated channel subfamily M alpha 1): Generalized epilepsy-paroxysmal dyskinesia syndrome (ORPHA:79137, frequent)
- KCNQ3 (potassium voltage-gated channel subfamily Q member 3): Juvenile myoclonic epilepsy (ORPHA:307, very frequent)
- KPTN (kaptin, actin binding protein): macrocephaly-developmental delay syndrome (OMIM:615637, 1/2)
- LGI1 (leucine rich glioma inactivated 1): Epilepsy with auditory features (ORPHA:101046, very rare)
- LRPPRC (leucine rich pentatricopeptide repeat containing): congenital lactic acidosis, Saguenay-Lac-Saint-Jean type (OMIM:220111, 1/10)
- MAPK1 (mitogen-activated protein kinase 1): Noonan syndrome 13 (OMIM:619087, 1/5)
- MARCHF6 (membrane associated ring-CH-type finger 6): Familial adult myoclonic epilepsy (ORPHA:86814, frequent)
- MBOAT7 (membrane bound acylglycerophosphatidylinositol O-acyltransferase MBOAT7): intellectual developmental disorder, autosomal recessive 57 (OMIM:617188, 1/16)
- MICAL1 (microtubule associated monooxygenase, calponin and LIM domain containing 1): Epilepsy with auditory features (ORPHA:101046, very rare)
- MPLKIP (M-phase specific PLK1 interacting protein): Trichothiodystrophy (ORPHA:33364, occasional)
- MTOR (mechanistic target of rapamycin kinase): Macrocephaly-intellectual disability-neurodevelopmental disorder-small thorax syndrome (ORPHA:457485, frequent)
- MTR (5-methyltetrahydrofolate-homocysteine methyltransferase): methylcobalamin deficiency type cblG (OMIM:250940, 1/3)
- MYCN (MYCN proto-oncogene, bHLH transcription factor): Megalencephaly-Polydactyly Syndrome (OMIM:620748, 1/3)
- NAA10 (N-alpha-acetyltransferase 10, NatA catalytic subunit): Ogden syndrome (OMIM:300855, 1/8)
- NDUFA13 (NADH:ubiquinone oxidoreductase subunit A13): mitochondrial complex I deficiency, nuclear type 28 (OMIM:618249, 1/2)
- NFU1 (NFU1 iron-sulfur cluster scaffold): hereditary spastic paraplegia 93 (OMIM:620938, 1/1)
- NIT1 (nitrilase 1): brain small vessel disease 4 (OMIM:621313, 1/1)
- OSTM1 (osteoclastogenesis associated transmembrane protein 1): autosomal recessive osteopetrosis 5 (OMIM:259720)
- PEX2 (peroxisomal biogenesis factor 2): peroxisome biogenesis disorder 5A (Zellweger) (OMIM:614866, 1/4)
- PI4K2A (phosphatidylinositol 4-kinase type 2 alpha): neurodevelopmental disorder with hyperkinetic movements, seizures, and structural brain abnormalities (OMIM:620732, 2/2)
- PIDD1 (p53-induced death domain protein 1): intellectual developmental disorder, autosomal recessive 75, with neuropsychiatric features and variant lissencephaly (OMIM:619827, 3/12)
- PIGA (phosphatidylinositol glycan anchor biosynthesis class A): multiple congenital anomalies-hypotonia-seizures syndrome 2 (OMIM:300868, 1/1)
- PLAA (phospholipase A2 activating protein): neurodevelopmental disorder with progressive microcephaly, spasticity, and brain anomalies (OMIM:617527, 8/12)
- PLP1 (proteolipid protein 1): Pelizaeus-Merzbacher disease in female carriers (ORPHA:280229, occasional)
- PMM2 (phosphomannomutase 2): PMM2-congenital disorder of glycosylation (OMIM:212065, 1/3)
- PPFIBP1 (PPFIB scaffold protein 1): neurodevelopmental disorder with seizures, microcephaly, and brain abnormalities (OMIM:620024, 7/16)
- PPP2R5C (protein phosphatase 2 regulatory subunit B'gamma): Houge-Janssens syndrome 4 (OMIM:621185, 2/12)
- PPP3CA (protein phosphatase 3 catalytic subunit alpha): arthrogryposis, cleft palate, craniosynostosis, and impaired intellectual development (OMIM:618265, 1/2)
- PRORP (protein only RNase P catalytic subunit): combined oxidative phosphorylation deficiency 54 (OMIM:619737, 1/8)
- PRRT2 (proline rich transmembrane protein 2): Genetic epilepsy with febrile seizure plus (ORPHA:36387, very frequent); infantile convulsions and choreoathetosis (OMIM:602066)
- PSEN2 (presenilin 2): Alzheimer disease 4 (OMIM:606889, 1/3)
- PTPMT1 (protein tyrosine phosphatase mitochondrial 1): neurodevelopmental disorder with ataxia and brain abnormalities (OMIM:621199, 1/1)
- PUM1 (pumilio RNA binding family member 1): neurodevelopmental disorder with motor abnormalities, seizures, and facial dysmorphism (OMIM:620719, 1/1)
- RAB11B (RAB11B, member RAS oncogene family): neurodevelopmental disorder with ataxic gait, absent speech, and decreased cortical white matter (OMIM:617807, 3/5)
- RAPGEF2 (Rap guanine nucleotide exchange factor 2): Familial adult myoclonic epilepsy (ORPHA:86814, frequent)
- RARS2 (arginyl-tRNA synthetase 2, mitochondrial): pontocerebellar hypoplasia type 6 (OMIM:611523, 1/3)
- RELN (reelin): Norman-Roberts syndrome (OMIM:257320); Epilepsy with auditory features (ORPHA:101046, very rare)
- RNF113A (ring finger protein 113A): Trichothiodystrophy (ORPHA:33364, occasional)
- RNU2-2 (RNA, U2 small nuclear 2): developmental and epileptic encephalopathy 119 (OMIM:621304, 2/13)
- RRP12 (ribosomal RNA processing 12 homolog): Idiopathic Basal Ganglia Calcification 11 (OMIM:621452, 1/1)
- SAMD12 (sterile alpha motif domain containing 12): Familial adult myoclonic epilepsy (ORPHA:86814, frequent)
- SCARB2 (scavenger receptor class B member 2): action myoclonus-renal failure syndrome (OMIM:254900)
- SCN1A (sodium voltage-gated channel alpha subunit 1): Genetic epilepsy with febrile seizure plus (ORPHA:36387, very frequent)
- SCN1B (sodium voltage-gated channel beta subunit 1): Genetic epilepsy with febrile seizure plus (ORPHA:36387, very frequent)
- SCN2A (sodium voltage-gated channel alpha subunit 2): Genetic epilepsy with febrile seizure plus (ORPHA:36387, very frequent)
- SCN9A (sodium voltage-gated channel alpha subunit 9): Genetic epilepsy with febrile seizure plus (ORPHA:36387, very frequent)
- SEC31A (SEC31 homolog A, COPII component): neurodevelopmental disorder with spastic quadriplegia, optic atrophy, seizures, and structural brain anomalies (OMIM:618651, 2/2)
- SETBP1 (SET binding protein 1): intellectual developmental disorder, autosomal dominant 29 (OMIM:616078, 1/6)
- SLC1A4 (solute carrier family 1 member 4): spastic tetraplegia-thin corpus callosum-progressive postnatal microcephaly syndrome (OMIM:616657, 1/2)
- SLC25A12 (solute carrier family 25 member 12): developmental and epileptic encephalopathy, 39 (OMIM:612949, 1/2)
- SLC32A1 (solute carrier family 32 member 1): Genetic epilepsy with febrile seizure plus (ORPHA:36387, very frequent); generalized epilepsy with febrile seizures plus, type 12 (OMIM:620755, 11/11)
- SLC9A6 (solute carrier family 9 member A6): Christianson syndrome (ORPHA:85278, very frequent)
- SON (SON DNA and RNA binding protein): ZTTK syndrome (ORPHA:500150, frequent)
- SPOUT1 (SPOUT domain containing methyltransferase 1): neurodevelopmental disorder with poor growth, seizures, and brain abnormalities (OMIM:621154, 3/6)
- STX1B (syntaxin 1B): Genetic epilepsy with febrile seizure plus (ORPHA:36387, very frequent)
- SUCLA2 (succinate-CoA ligase ADP-forming subunit beta): mitochondrial DNA depletion syndrome, encephalomyopathic form with methylmalonic aciduria (OMIM:612073, 2/2)
- SYNGAP1 (synaptic Ras GTPase activating protein 1): SYNGAP1-related developmental and epileptic encephalopathy (ORPHA:544254, very frequent)
- SZT2 (SZT2 subunit of KICSTOR complex): developmental and epileptic encephalopathy, 18 (OMIM:615476)
- TARS1 (threonyl-tRNA synthetase 1): Trichothiodystrophy (ORPHA:33364, occasional)
- TNRC6A (trinucleotide repeat containing adaptor 6A): Familial adult myoclonic epilepsy (ORPHA:86814, frequent)
- TREX1 (three prime repair exonuclease 1): Retinal vasculopathy with cerebral leukoencephalopathy and systemic manifestations (ORPHA:247691, occasional)
- TUBB2B (tubulin beta 2B class IIb): complex cortical dysplasia with other brain malformations 7 (OMIM:610031, 2/4)
- UNC13A (unc-13 homolog A): neurodevelopmental disorder with speech delay, movement abnormalities, and seizures (OMIM:621456, 1/2)
- WDR62 (WD repeat domain 62): microcephaly 2, primary, autosomal recessive, with or without cortical malformations (OMIM:604317, 1/9)
- XK (X-linked Kx blood group antigen, Kell and VPS13A binding protein): XK-related neurodegenerative disease (OMIM:300842)
- YARS1 (tyrosyl-tRNA synthetase 1): neurologic, endocrine, and pancreatic disease, multisystem, infantile-onset 2 (OMIM:619418, 1/1)
- YEATS2 (YEATS domain containing 2): Familial adult myoclonic epilepsy (ORPHA:86814, frequent)

Genes in whose patients this phenotype was looked for and not seen (1):
- DARS2 : Charcot-Marie-tooth disease axonal type 2LL (OMIM:621485, 0/4)

Further genes annotated to more specific terms (274):
MOCS3, PTRH2, SMC1A, PRDM8, NEUROD2, PPFIA3, WAC, ALDH5A1, MT-TQ, FBXL4, SDHAF1, TANGO2, SMS, INPP4A, ARHGEF9, PLAGL1, SLC25A15, TMEM63B, CHD2, SLC2A1, HCN2, DYRK1A, LNPK, MT-RNR1, DHDDS,
MT-TP, DOT1L, MSL2, OPHN1, BORCS8, PURA, FBXO28, UGGT1, SLC12A5, PCYT2, TSEN34, NARS1, CASK, DARS2, PHGDH, PIGH, PRMT7, PACS2, EXOC8, ADNP, NFKB2, RORB, DMXL2, KCNC2, MT-TS1,
UBE3A, SMARCA2, SLC4A10, GRIN2A, PRICKLE1, COL3A1, POGZ, MT-TH, MT-TK, SETD1B, AFG2A, GAD1, GJA8, GNAI1, CIC, KCNT1, SLC6A1, PIGM, CASR, RHOBTB2, AFG3L2, MAST3, TRPM3, MCCC1, NDE1,
ALDH7A1, PAK3, TRIM8, GDI1, SDHB, NDUFA1, KCNT2, DPM3, CACNA1E, KIF4A, PAFAH1B1, NTNG1, GCK, ZFX, PIK3CD, MT-ND5, COQ5, DHFR, FAM177A1, MAPK10, MT-ATP6, GNB1, GABBR2, TUBB3, ECM1,
LAMB1, SLC1A2, GABRB3, MT-ND4, KDM6B, MT-ND6, MT-ND3, MDH2, MED16, ATP6V0C, GLB1, PCDH12, NEXMIF, SDHA, SLC38A3, PDX1, MT-TS2, NADK2, EEF1A2, KCNJ11, LAMA2, NGLY1, ABCC8, ZBTB18, TRMT10A,
TSEN15, SRPX2, NUBPL, SIK1, PNKP, STXBP1, PGAP2, NTRK2, AFF3, ARX, EPM2A, RFX7, OTUD7A, HNRNPC, NECAP1, TBC1D24, NBEA, CACNA1A, GPAA1, GAMT, SATB1, NSD1, SEPSECS, HNRNPK, KCNB1,
TBCD, MT-TV, HNRNPU, ADPRS, VPS53, MED13, NEDD4L, GRN, MT-ND1, BUB1B, INS, DPM1, CTCF, CAMK2A, SMPD1, FZR1, ATP1A3, JKAMP, ELOVL4, GJA5, MT-TI, ADGRG1, NHLRC1, CSTB, KARS1,
PLPBP, GBA1, SLC25A22, DNM1, NEU1, KCTD7, DPM2, PPP2CA, ATAD3A, DOCK7, ARID2, FAR1, COG2, WDR26, RNU5B-1, GNAO1, PIGT, LONP1, AFG2B, MT-TL1, PIGP, GALC, LRRC7, RAI1, PSAP,
RNU4ATAC, VPS50, CAPRIN1, SLC35A3, RPL10, GABRA3, MTHFR, KNSTRN, MFSD8, COX8A, STAT3, WWOX, AP2M1, TUBA1A, MECP2, SLC6A19, COQ8A, TMX2, HYMAI, DNM1L, CDK13, PCDH19, SCN8A, CLCN4, MT-TW,
ACSF3, ZEB2, PGAP1, KCNH5, GTF3C3, CNKSR2, GATAD2B, IREB2, DPAGT1, EIF4A2, MEGF8, PIGQ, SPTAN1, TSEN54, SATB2, SDHD, BRAT1, GPT2, ALMS1, MT-TF, ACBD6, NUS1, TSEN2, GRM7, HACE1,
KCNA1, CARS2, GABRA5, SLC6A11, PGBD5, IFT140, BTD, MDGA2, BAIAP2, KLHL20, YWHAG, LMNB2, EZH2, MYT1L, GYS1, MT-ND2, CUX2, KCNQ2, CAMTA1, CACNA1H, CACNA2D1, CLN8, TRIT1, TRAPPC9

Phenotype: Generalized-onset seizure
A generalized-onset seizure is a type of seizure originating at some point within, and rapidly engaging, bilaterally distributed networks. The networks may include cortical and subcortical structures but not necessarily the entire cortex.
Identifier: HP:0002197
Synonyms: Generalised onset seizure; Generalised seizures; Generalised-onset seizure; Generalized onset seizure; Generalized seizures; Generalized-onset seizures
Parent terms: is a Seizure
Child terms with annotated genes: Generalized non-motor (absence) seizure (198); Generalized-onset motor seizure (233)
